Organism: Homo sapiens
Source: Harmonizome dataset Phosphosite Textmining Biological Term Annotations
Set type: biological term
Association: protein-biological term associations by occurrence of biological term in abstracts of publications describing phosphosite on protein
Measurement: association by text-mining

Genes (48):
- RPS6KA1 (ribosomal protein S6 kinase A1)
- RPS6KB1 (ribosomal protein S6 kinase B1)
- CAD (carbamoyl-phosphate synthetase 2, aspartate transcarbamylase, and dihydroorotase)
- TSC1 (TSC complex subunit 1)
- AKT1 (AKT serine/threonine kinase 1)
- STAT3 (signal transducer and activator of transcription 3)
- RPS6 (ribosomal protein S6)
- EIF4EBP1 (eukaryotic translation initiation factor 4E binding protein 1)
- PRKCE (protein kinase C epsilon)
- IKBKB (inhibitor of nuclear factor kappa B kinase subunit beta)
- EIF2S1 (eukaryotic translation initiation factor 2 subunit alpha)
- RBL2 (RB transcriptional corepressor like 2)
- AKT1S1 (AKT1 substrate 1)
- BCKDHA (branched chain keto acid dehydrogenase E1 subunit alpha)
- MTOR (mechanistic target of rapamycin kinase)
- CCT2 (chaperonin containing TCP1 subunit 2)
- GLI1 (GLI family zinc finger 1)
- RPS6KB2 (ribosomal protein S6 kinase B2)
- TSC2 (TSC complex subunit 2)
- EEF2 (eukaryotic translation elongation factor 2)
- PRKCD (protein kinase C delta)
- GRIN1 (glutamate ionotropic receptor NMDA type subunit 1)
- PDCD4 (programmed cell death 4)
- BAD (BCL2 associated agonist of cell death)
- EIF4G1 (eukaryotic translation initiation factor 4 gamma 1)
- RPTOR (regulatory associated protein of MTOR complex 1)
- VIM (vimentin)
- DDR1 (discoidin domain receptor tyrosine kinase 1)
- PPP1R12A (protein phosphatase 1 regulatory subunit 12A)
- SRC (SRC proto-oncogene, non-receptor tyrosine kinase)
- MDM2 (MDM2 proto-oncogene)
- ESR1 (estrogen receptor 1)
- RICTOR (RPTOR independent companion of MTOR complex 2)
- GSK3B (glycogen synthase kinase 3 beta)
- SGK1 (serum/glucocorticoid regulated kinase 1)
- EZR (ezrin)
- AKT2 (AKT serine/threonine kinase 2)
- MAPK1 (mitogen-activated protein kinase 1)
- POLDIP3 (DNA polymerase delta interacting protein 3)
- MAPK3 (mitogen-activated protein kinase 3)
- NDRG1 (N-myc downstream regulated 1)
- DEPTOR (DEP domain containing MTOR interacting protein)
- FOXO1 (forkhead box O1)
- URI1 (URI1 prefoldin like chaperone)
- MAPKAP1 (MAPK associated protein 1)
- CDK7 (cyclin dependent kinase 7)
- GSK3A (glycogen synthase kinase 3 alpha)
- IRS1 (insulin receptor substrate 1)

Set: s6k1
